negative regulation of translation
Schizosaccharomyces pombe, Gene Ontology annotations

Any process that stops, prevents, or reduces the frequency, rate or extent of the chemical reactions and pathways resulting in the formation of proteins by the translation of mRNA or circRNA.

Identifier: GO:0017148
Synonyms: down regulation of protein biosynthetic process; down-regulation of protein biosynthetic process; downregulation of protein biosynthetic process; negative regulation of protein anabolism; negative regulation of protein biosynthesis; negative regulation of protein biosynthetic process
Parent terms: is a regulation of translation; is a negative regulation of gene expression; is a negative regulation of protein metabolic process
Regulates: negatively regulates translation
Child terms with annotated genes: negative regulation of translation in response to stress (6); negative regulation of translational elongation (1); negative regulation of translational initiation (9); negative regulation of cytoplasmic translation (5)
Aspect: biological process
Evidence codes: IBA biological aspect of ancestor; IEA electronic annotation

Genes annotated directly (1):
- not1 (CCR4-Not complex subunit Not1): involved in, IEA

Genes annotated directly: involved in, IBA (6):
rpl1603, ste13, rpl1602, pdc2, mrpl23, rpl1601

Further genes annotated to more specific terms (14):
- cpc2 (40S ribosomal protein RACK1)
- eap1 (eIF4E-associated protein Eap1)
- gcn1 (translation initiation regulator Gcn1)
- gcn2 (eIF2 alpha kinase Gcn2)
- hri1 (eIF2 alpha kinase Hri1)
- hri2 (eIF2 alpha kinase Hri2)
- mei2 (RNA-binding protein Mei2)
- mpd2 (GYF domain protein)
- nst1 (protein nst1)
- set13 (ribosome L32 lysine methyltransferase Set13)
- ssp2 (AMP-activated serine/threonine-protein kinase catalytic subunit Ssp2)
- sty1 (mitogen-activated protein kinase Sty1)
- sum2 (translation initiation inhibitor)
- sum3 (translation initiation RNA helicase Sum3)
